# secondary hyperparathyroidism

Organism: Caenorhabditis elegans
Source: Alliance of Genome Resources disease annotations
Evidence codes: IEA electronic annotation

Abnormally elevated PARATHYROID HORMONE secretion as a response to HYPOCALCEMIA. It is caused by chronic KIDNEY FAILURE or other abnormalities in the controls of bone and mineral metabolism, leading to various BONE DISEASES, such as RENAL OSTEODYSTROPHY.

Associated genes (10):
- nhr-8 (Nuclear hormone receptor family member nhr-8): marker via orthology, IEA based on Vdr (Rno)
- klo-2 (Glycoside hydrolase family 1 protein): marker via orthology, IEA based on Kl (Rno)
- pinn-1 (Peptidyl-prolyl cis-trans isomerase): implicated via orthology, IEA based on Pin1 (Rno)
- wht-8 (ABC transporter domain-containing protein): marker via orthology, IEA based on Abcg2 (Rno)
- nhr-48 (Nuclear hormone receptor family member nhr-48;Nuclear receptor domain-containing protein): marker via orthology, IEA based on Vdr (Rno)
- wht-3 (ABC transporter ATP-binding protein/permease wht-3;ABC transporter domain-containing protein): marker via orthology, IEA based on Abcg2 (Rno)
- wht-2 (ABC transporter domain-containing protein): marker via orthology, IEA based on Abcg2 (Rno)
- wht-6 (ABC transporter domain-containing protein): marker via orthology, IEA based on Abcg2 (Rno)
- klo-1 (Glycoside hydrolase family 1 protein): marker via orthology, IEA based on Kl (Rno)
- daf-12 (Nuclear hormone receptor HR3;Nuclear hormone receptor family member daf-12): marker via orthology, IEA based on Vdr (Rno)

Identifier: DOID:12466
Synonyms: secondary hyperparathyroidisms
Parent terms: is a hyperparathyroidism
